Organism: Rattus norvegicus
Source: miEAA, GO Annotations indirect mature

microRNAs (3):
- rno-miR-1-3p
- rno-miR-133b-5p
- rno-miR-17-5p

microRNA set: chaperone-mediated protein complex assembly (GO:0051131)
